Organism: Homo sapiens
Source: Harmonizome dataset GO Biological Process Annotations 2025
Set type: biological process
Association: gene-biological process associations from curated gene annotations
Measurement: association by literature curation

Genes (21):
ADIPOQ, CAV1, EIF6, FABP3, INS, NCOR1, PANK2, PDK4, PPARA, PPARD, PPARG, PRKAG2, SLC22A13, UGT1A1, UGT1A10, UGT1A3, UGT1A4, UGT1A6, UGT1A7, UGT1A8, UGT1A9

Gene set: regulation of fatty acid metabolic process
Any process that modulates the frequency, rate or extent of the chemical reactions and pathways involving fatty acids. (Gene Ontology, GO_0019217)
Link: http://amigo.geneontology.org/amigo/term/GO:0019217
